Glycolysis and Gluconeogenesis
Homo sapiens, miEAA, miRPathDB WikiPathways mature

microRNAs (27):
- hsa-miR-4448
- hsa-miR-6813-5p
- hsa-miR-3191-3p
- hsa-miR-96-5p
- hsa-miR-324-3p
- hsa-miR-99b-5p
- hsa-miR-324-5p
- hsa-miR-1296-5p
- hsa-miR-4652-5p
- hsa-miR-6733-3p
- hsa-miR-615-3p
- hsa-miR-6821-5p
- hsa-miR-331-3p
- hsa-miR-423-5p
- hsa-miR-125a-5p
- hsa-miR-378a-3p
- hsa-miR-484
- hsa-miR-649
- hsa-miR-33b-5p
- hsa-miR-432-3p
- hsa-miR-23a-3p
- hsa-let-7f-2-3p
- hsa-miR-3907
- hsa-miR-1179
- hsa-miR-935
- hsa-miR-3144-5p
- hsa-miR-6772-3p
